twi (twist)
Drosophila melanogaster, TransmiR v3, ChIP-seq

Level 1: binding at a predicted promoter (196):
dme-mir-1011, dme-mir-968, dme-mir-304, dme-mir-3643, dme-mir-1001, dme-mir-276a, dme-mir-2496, dme-mir-2c, dme-mir-312, dme-mir-275, dme-mir-12, dme-mir-9380, dme-mir-958, dme-mir-974, dme-mir-2492, dme-mir-4983, dme-mir-315, dme-mir-9388, dme-mir-2535b, dme-mir-4947, dme-mir-2a-2, dme-mir-2499, dme-mir-287, dme-mir-2283, dme-mir-308,
dme-mir-4964, dme-mir-2b-1, dme-bantam, dme-mir-3645, dme-mir-965, dme-mir-286, dme-mir-9379, dme-mir-263a, dme-mir-4943, dme-mir-980, dme-mir-4973, dme-mir-9385, dme-mir-966, dme-mir-4910, dme-mir-4982, dme-mir-4946, dme-mir-9c, dme-mir-2493, dme-mir-iab-4, dme-mir-87, dme-mir-9383, dme-mir-999, dme-mir-4, dme-mir-1013, dme-mir-4949,
dme-mir-10404, dme-mir-4959, dme-mir-9369, dme-mir-310, dme-mir-1010, dme-mir-9372, dme-mir-307a, dme-mir-9374, dme-mir-263b, dme-mir-79, dme-mir-985, dme-mir-4960, dme-mir-987, dme-mir-2500, dme-mir-4944, dme-mir-1016, dme-mir-4948, dme-mir-278, dme-mir-4984, dme-mir-6-1, dme-mir-982, dme-mir-2281, dme-mir-4975, dme-mir-184, dme-mir-4970,
dme-mir-iab-8, dme-mir-317, dme-mir-1015, dme-mir-92a, dme-mir-4981, dme-mir-2489, dme-mir-4967, dme-mir-2282, dme-mir-4971, dme-let-7, dme-mir-193, dme-mir-4952, dme-mir-1002, dme-mir-8, dme-mir-1009, dme-mir-306, dme-mir-4965, dme-mir-2b-2, dme-mir-305, dme-mir-11182, dme-mir-986, dme-mir-125, dme-mir-970, dme-mir-1006, dme-mir-4972,
dme-mir-283, dme-mir-281-1, dme-mir-281-2, dme-mir-4985, dme-mir-1, dme-mir-967, dme-mir-33, dme-mir-3, dme-mir-100, dme-mir-2279, dme-mir-9382, dme-mir-318, dme-mir-992, dme-mir-375, dme-mir-4951, dme-mir-4956, dme-mir-3641, dme-mir-4958, dme-mir-2a-1, dme-mir-4987, dme-mir-2490, dme-mir-4953, dme-mir-5, dme-mir-2494, dme-mir-994,
dme-mir-4962, dme-mir-996, dme-mir-4945, dme-mir-279, dme-mir-13a, dme-mir-14, dme-mir-190, dme-mir-9375, dme-mir-1003, dme-mir-6-3, dme-mir-995, dme-mir-9377, dme-mir-252, dme-mir-311, dme-mir-972, dme-mir-6-2, dme-mir-4974, dme-mir-4969, dme-mir-9381, dme-mir-3644, dme-mir-277, dme-mir-9373, dme-mir-2495, dme-mir-1005, dme-mir-303,
dme-mir-4955, dme-mir-34, dme-mir-4977, dme-mir-4913, dme-mir-4940, dme-mir-4957, dme-mir-4941, dme-mir-2501, dme-mir-1012, dme-mir-929, dme-mir-1007, dme-mir-993, dme-mir-10, dme-mir-313, dme-mir-954, dme-mir-4978, dme-mir-13b-1, dme-mir-2491, dme-mir-7, dme-mir-92b, dme-mir-991, dme-mir-988, dme-mir-9384, dme-mir-4979, dme-mir-280,
dme-mir-4942, dme-mir-998, dme-mir-9a, dme-mir-309, dme-mir-4961, dme-mir-4980, dme-mir-9371, dme-mir-4911, dme-mir-973, dme-mir-9376, dme-mir-3642, dme-mir-4954, dme-mir-124, dme-mir-282, dme-mir-9b, dme-mir-4968, dme-mir-997, dme-mir-11, dme-mir-9370, dme-mir-4919, dme-mir-2498
